Organism: Rattus norvegicus
Source: miEAA, miRWalk GO mature

microRNAs (1):
rno-miR-124-3p

microRNA set: GO0043208 glycosphingolipid binding
